Organism: Homo sapiens
Source: ChEA3, ARCHS4 co-expression library
Content: the 300 genes whose expression follows the factor's most closely across public RNA-seq samples

Co-expressed genes (300):
TOR1AIP2, RO60, SRSF6, RAB1B, CSNK1A1, SDF4, TIGD1, LCOR, GNB2, LIN7C, NUCB1, CFL1, CTDNEP1, RAB5C, TBL1XR1, RIF1, CAPNS1, ARID2, PDS5B, MARCHF6, SPTA1, BCLAF1, GRINA, LCLAT1, BRWD1,
PPP1CB, TMEM33, ZNF644, SZRD1, CORO1B, PRKACA, PPIP5K2, PFN1, CHMP4B, ETNK1, PRKCSH, ARHGDIA, CAPZB, NELFB, TMED9, U2AF2, EXOSC6, APH1A, ZBTB37, RGPD5, RPAP2, AKT1, DCUN1D1, TULP4, PHIP,
RAB35, MGA, CPEB4, PTPA, CACUL1, MMS22L, TMEM259, MPHOSPH9, GNAI2, MAPK1IP1L, AEBP2, FNIP1, N4BP2L2, LHFPL5, MBD5, ZNF292, DPYSL2, RALY, TNRC6B, USP15, UBA6, OAZ1, TRAF7, MDM4, BTBD2,
INO80D, ALG10B, TLE5, VPS13B, INTU, ARF3, GNB1, UPF1, TFE3, BIRC6, NACC1, ZNF562, SCAF1, P4HB, CD81, ERF, SAR1A, YKT6, GANAB, ATP6V0C, MINK1, ATXN7L3, PRELID1, ZYX, ZNF865,
MOGS, EIF4E, NFE2L1, FLII, AGO3, MIER1, PAFAH1B2, CAPN1, GIPC1, SUGT1, TPD52L2, TLK1, TSPYL1, CHD1, KIAA1586, MGAT4B, ISY1-RAB43, GOLGA2P1, SEC22B, TRA2A, CFAP69, SHPRH, SMG1P1, MRPL12, CDC42BPA,
BAG6, ZNF37A, LASP1, CENPB, AFG2A, ZNF487, INPPL1, RER1, MAP2K2, DDHD1, CLPTM1, NXNL2, HERC1, RPL29, AKAP9, PTEN, ZNF431, ZNF207, WDR1, LMAN2, RPL28, NUP155, AGRP, GSK3A, RPL8,
MAP7D1, ANXA11, ESRRA, REV3L, KMT2C, CEP192, ARID1B, PRPF19, ARRDC3, RAC1, SRSF3, FRYL, OGFR, SENP5, ATN1, PPP1R9B, ZNF460, CBX5, STUB1, MTPAP, CIC, FRK, DAAM1, AKT1S1, SBNO1,
DNAJC5, PPP6R1, PGAP6, SYNJ2BP, LRP10, MLLT1, SFT2D2, MORF4L1, HNRNPH1, EDF1, RANBP17, RNF167, PLXNB2, FSIP2, SMG1, LAMP1, FLOT1, CASP2, ZNF37BP, H3C2, ZNF850, PIP5K1C, BAG4, PPP1R14B, ZMIZ2,
VMA21, NCBP1, HNRNPUL2-BSCL2, INF2, TMEM209, UBE2M, PUS7L, SCYL1, SMG1P3, TNFRSF1A, KLF16, PTBP2, SLC25A6, PNPLA6, SRM, DVL1, ZNF483, ZBTB7B, PCBP1, MIPOL1, MGAT1, GPATCH2L, ZNF518B, CEP95, ZFX,
RBM42, PHC3, MRPL42, INTS6, SEPTIN9, BSG, NHLRC2, HTN1, RGPD6, ODF2L, ZNF264, USP33, CEP97, TRIM8, ZNF286A, SLC2A4RG, USP34, CYBA, RPS6KA4, SOX11, NAA15, SORBS3, SRGAP2C, SMAD2, PCM1,
CLUH, ADRM1, INO80E, CARM1, BPTF, TUT4, IMPDH1, CAPZA1, EPM2AIP1, EFHD2, SBNO2, TRPM7, EIF5A, GRN, PKN1, RAB21, DMTF1, RB1CC1, GPX4, ZNF121, PPP6R3, CCDC169, RHOC, TP53BP1, ZNF91,
ANAPC2, TKT, KANSL1L, ASB3, RALGAPA1, THUMPD1, ZNF891, ORC4, ATAD5, CD151, PDAP1, PPP1R12C, SH3BP5L, CLN5, GDAP2, DCAF16, CHD9, NCLN, FOXL2NB, POU5F2, INTS1, AP1S1, NF1, CANT1, NKTR

Transcription factor: ZNF451 (zinc finger protein 451)
